Organism: Candida albicans SC5314
Source: Gene Ontology annotations
Aspect: biological process
Evidence codes: IBA biological aspect of ancestor; IDA direct assay

Genes annotated directly (2):
- CDC60 (leucine--tRNA ligase): acts upstream of or within, IDA PMID:23969415 | involved in, IBA
- NAM2 (leucine--tRNA ligase): acts upstream of or within, IDA PMID:23969415 | involved in, IBA

GO term: leucyl-tRNA aminoacylation
The process of coupling leucine to leucyl-tRNA, catalyzed by leucyl-tRNA synthetase. The leucyl-tRNA synthetase is a class-I synthetase. The activated amino acid is transferred to the 2'-OH group of a leucine-accetping tRNA. The 2'-O-aminoacyl-tRNA will ultimately migrate to the 3' position via transesterification.
Identifier: GO:0006429
Parent terms: is a tRNA aminoacylation for protein translation
